Organism: Homo sapiens
Source: Harmonizome dataset DISEASES Text-mining Gene-Disease Association Evidence Scores
Set type: disease
Association: gene-disease associations from automated text-mining of biomedical literature
Measurement: association by text-mining

Genes (87):
MXD4, ITGA4, CD4, GCN1, TICAM2, SPIB, IFNB1, FEZ1, CARTPT, TAT, NFIA, NFIB, MBP, IGBP1, CTXN2, NFIC, NFIX, CCNT1, RBM23, MADCAM1, TNFRSF1B, EIF6, IGHMBP2, TP53, BAG3,
NF1, FXYD1, PURA, IL7, HTR2A, CCR5, SRPRA, MAG, FOXH1, CBX5, CD19, BAG1, MARS1, LBR, EIF2AK4, COPS2, TNF, SRSF1, POU2AF1, EPS15, CXCL5, ITGAL, TOP1, CD68, IFIT1,
CD34, ACTG1, VPREB1, IL2, CXCL6, SSBP3, CDK2, SOX11, CD52, OPRK1, CCR8, ALOX5, MLX, MTR, SPAG9, RAD51, CCL13, HLA-A, CDK9, MEGF6, DAND5, CXCL1, NAPSA, PML, GFAP,
TGFB2, CCR7, SMUG1, SELL, MECP2, PCNA, SP100, CD247, SALL4, CD40LG, IL2RG, CCNB1

Set: progressive multifocal leukoencephalopathy
A viral infectious disease that involves reactivation of JC polyomavirus in immune-compromised individuals which causes the loss of white matter (which is made up of myelin, a substance the surrounds and protects nerve fibers) in multiple areas of the brain. The symptoms include hemiparesis, aphasia, dysarthria, hemianopia, cognitive impairment and coma. (Human Disease Ontology, DOID_643)
